# EREG

Organism: Homo sapiens
Source: miEAA, miRTarBase mature

microRNAs (86):
- hsa-miR-301b-3p
- hsa-miR-519a-3p
- hsa-miR-4524b-5p
- hsa-miR-29b-3p
- hsa-miR-519c-3p
- hsa-miR-124-3p
- hsa-miR-4713-5p
- hsa-miR-526b-3p
- hsa-miR-548x-5p
- hsa-miR-24-3p
- hsa-miR-335-5p
- hsa-miR-219a-1-3p
- hsa-miR-130a-3p
- hsa-miR-656-3p
- hsa-miR-19a-3p
- hsa-miR-323a-3p
- hsa-miR-298
- hsa-miR-519d-3p
- hsa-miR-135a-3p
- hsa-miR-6822-5p
- hsa-miR-150-5p
- hsa-miR-6867-3p
- hsa-miR-3143
- hsa-miR-6844
- hsa-miR-6501-3p
- hsa-miR-29c-3p
- hsa-miR-301a-3p
- hsa-miR-532-3p
- hsa-miR-4642
- hsa-miR-4433b-3p
- hsa-miR-8065
- hsa-miR-454-3p
- hsa-miR-181a-5p
- hsa-miR-106b-5p
- hsa-miR-4528
- hsa-miR-6504-3p
- hsa-miR-1236-5p
- hsa-miR-769-5p
- hsa-miR-6750-5p
- hsa-miR-5002-3p
- hsa-miR-3666
- hsa-miR-4295
- hsa-miR-4674
- hsa-miR-186-3p
- hsa-miR-20a-5p
- hsa-miR-1468-3p
- hsa-miR-3923
- hsa-miR-2116-3p
- hsa-miR-4797-5p
- hsa-miR-4275
- hsa-miR-374b-3p
- hsa-miR-548az-5p
- hsa-miR-103a-2-5p
- hsa-miR-20b-5p
- hsa-miR-548t-5p
- hsa-miR-106a-5p
- hsa-miR-759
- hsa-miR-6715b-3p
- hsa-miR-130b-3p
- hsa-miR-548f-5p
- hsa-miR-548aw
- hsa-miR-6885-3p
- hsa-miR-93-5p
- hsa-miR-19b-3p
- hsa-miR-17-5p
- hsa-miR-576-5p
- hsa-miR-8059
- hsa-miR-3977
- hsa-miR-624-5p
- hsa-miR-4471
- hsa-miR-519b-3p
- hsa-miR-29a-3p
- hsa-miR-4735-5p
- hsa-miR-629-3p
- hsa-miR-571
- hsa-miR-4715-5p
- hsa-miR-302f
- hsa-miR-4786-5p
- hsa-miR-548g-5p
- hsa-miR-4437
- hsa-miR-3663-3p
- hsa-miR-548aj-5p
- hsa-miR-5584-5p
- hsa-miR-302c-5p
- hsa-miR-4524a-5p
- hsa-miR-9500
